Organism: Homo sapiens
Source: Harmonizome dataset DGIdb Drug Targets 2026
Set type: drug
Association: protein-drug associations by data aggregation and curation
Measurement: association by data aggregation

Genes (13):
- GAPDH (glyceraldehyde-3-phosphate dehydrogenase)
- CA1 (carbonic anhydrase 1)
- GLS (glutaminase)
- HPGD (15-hydroxyprostaglandin dehydrogenase)
- POLK (DNA polymerase kappa)
- KDM4E (lysine demethylase 4E)
- ALDH1A1 (aldehyde dehydrogenase 1 family member A1)
- HSD17B10 (hydroxysteroid 17-beta dehydrogenase 10)
- MAPT (microtubule associated protein tau)
- TP53 (tumor protein p53)
- VDR (vitamin D receptor)
- NFE2L2 (NFE2 like bZIP transcription factor 2)
- EHMT2 (euchromatic histone lysine methyltransferase 2)

Gene set: GALLIC ACID
A trihydroxybenzoic acid in which the hydroxy groups are at positions 3, 4, and 5. (Chemical Entities of Biological Interest Ontology, CHEBI_30778)
Link: https://dgidb.org/results?searchType=drug&searchTerms=GALLIC ACID
